# inositol metabolic process

Organism: Saccharomyces cerevisiae S288C
Source: Gene Ontology annotations
Aspect: biological process
Evidence codes: IBA biological aspect of ancestor; IMP mutant phenotype

The chemical reactions and pathways involving inositol, 1,2,3,4,5,6-cyclohexanehexol, a growth factor for animals and microorganisms.

Genes annotated directly (4):
- INM1 (inositol monophosphate 1-phosphatase INM1): involved in, IBA
- INM2 (inositol monophosphate 1-phosphatase INM2): involved in, IBA
- IRE1 (bifunctional endoribonuclease/protein kinase IRE1): involved in, IMP PMID:1625574
- OPI10 (Opi10p): involved in, IMP PMID:16582425

Further genes annotated to more specific terms (1):
- INO1 (inositol-3-phosphate synthase INO1)

Identifier: GO:0006020
Synonyms: inositol metabolism; vitamin Bh metabolic process; vitamin Bh metabolism
Parent terms: is a polyol metabolic process
Child terms with annotated genes: inositol biosynthetic process (3)
